Organism: Homo sapiens
Source: Probes & Drugs

Targets (6):
- KDR (kinase insert domain receptor): inhibitor; biochemical pActivity 8.22
- PDGFRB (platelet derived growth factor receptor beta): biochemical pActivity 9.0
- TLK2 (tousled like kinase 2): biochemical pActivity 5.6
- PDGFRA (platelet derived growth factor receptor alpha): inhibitor; biochemical pActivity 8.3
- FGFR1 (fibroblast growth factor receptor 1): inhibitor; biochemical pActivity 6.3
- KIT (KIT proto-oncogene, receptor tyrosine kinase): inhibitor

Compound: TOCERANIB
